HB40 binding targets (part 3 of 3)
Arabidopsis thaliana, Plant Cistrome DAP-seq (O'Malley et al. 2016)

Family: HB
Product: homeobox protein 40
GEO sample: GSM1925329
Assay: DAP-seq on PCR-amplified, unmethylated leaf genomic DNA
Peaks: 24877
Target rule: peak summit from 1,000 bp upstream to 200 bp downstream of the gene start

Genes with a peak near their start, continued:
AT5G45950, AT5G45960, AT5G45973, AT5G46000, AT5G46070, AT5G46080, AT5G46100, AT5G46130, AT5G46140, AT5G46150, AT5G46170, AT5G46295, AT5G46310, AT5G46325, AT5G46530, AT5G46580, AT5G46600, AT5G46610, AT5G46620, AT5G46630, AT5G46650, AT5G46680, AT5G46780, AT5G46871, AT5G46873,
AT5G46890, AT5G46900, AT5G46930, AT5G46950, AT5G46960, AT5G47000, AT5G47030, AT5G47050, AT5G47060, AT5G47070, AT5G47170, AT5G47180, AT5G47250, AT5G47260, AT5G47350, AT5G47380, AT5G47455, AT5G47480, AT5G47510, AT5G47540, AT5G47590, AT5G47620, AT5G47890, AT5G47900, AT5G47940,
AT5G47970, AT5G48020, AT5G48050, AT5G48220, AT5G48280, AT5G48290, AT5G48320, AT5G48360, AT5G48370, AT5G48385, AT5G48420, AT5G48460, AT5G48465, AT5G48470, AT5G48480, AT5G48490, AT5G48540, AT5G48550, AT5G48560, AT5G48595, AT5G48630, AT5G48657, AT5G48660, AT5G48730, AT5G48740,
AT5G48900, AT5G49000, AT5G49138, AT5G49140, AT5G49152, AT5G49280, AT5G49370, AT5G49440, AT5G49610, AT5G49760, AT5G49850, AT5G49870, AT5G49900, AT5G49950, AT5G49990, AT5G50020, AT5G50050, AT5G50060, AT5G50100, AT5G50170, AT5G50270, AT5G50335, AT5G50360, AT5G50361, AT5G50760,
AT5G50830, AT5G50840, AT5G50910, AT5G50915, AT5G51030, AT5G51180, AT5G51260, AT5G51410, AT5G51520, AT5G51610, AT5G51730, AT5G51770, AT5G51780, AT5G51800, AT5G51845, AT5G51880, AT5G51910, AT5G51950, AT5G52030, AT5G52070, AT5G52130, AT5G52150, AT5G52280, AT5G52420, AT5G52430,
AT5G52495, AT5G52500, AT5G52610, AT5G52650, AT5G52670, AT5G52730, AT5G52760, AT5G52780, AT5G52840, AT5G53020, AT5G53100, AT5G53140, AT5G53144, AT5G53320, AT5G53330, AT5G53380, AT5G53480, AT5G53486, AT5G53490, AT5G53500, AT5G53540, AT5G53570, AT5G53592, AT5G53730, AT5G53780,
AT5G53790, AT5G53830, AT5G53880, AT5G53920, AT5G53940, AT5G53960, AT5G53990, AT5G54010, AT5G54020, AT5G54040, AT5G54130, AT5G54145, AT5G54200, AT5G54215, AT5G54300, AT5G54340, AT5G54350, AT5G54360, AT5G54375, AT5G54400, AT5G54480, AT5G54520, AT5G54530, AT5G54540, AT5G54560,
AT5G54585, AT5G54620, AT5G54630, AT5G54660, AT5G54760, AT5G54790, AT5G54930, AT5G55050, AT5G55110, AT5G55140, AT5G55150, AT5G55180, AT5G55350, AT5G55410, AT5G55510, AT5G55530, AT5G55550, AT5G55560, AT5G55580, AT5G55620, AT5G55640, AT5G55650, AT5G55660, AT5G55750, AT5G55770,
AT5G55855, AT5G55856, AT5G55893, AT5G55900, AT5G55960, AT5G56040, AT5G56075, AT5G56200, AT5G56240, AT5G56310, AT5G56368, AT5G56430, AT5G56460, AT5G56520, AT5G56530, AT5G56560, AT5G56770, AT5G56840, AT5G56850, AT5G56960, AT5G56980, AT5G57035, AT5G57060, AT5G57070, AT5G57080,
AT5G57123, AT5G57210, AT5G57270, AT5G57330, AT5G57340, AT5G57400, AT5G57410, AT5G57565, AT5G57567, AT5G57610, AT5G57625, AT5G57650, AT5G57670, AT5G57730, AT5G57760, AT5G57770, AT5G57785, AT5G57830, AT5G57860, AT5G57950, AT5G57960, AT5G57970, AT5G58340, AT5G58370, AT5G58375,
AT5G58390, AT5G58400, AT5G58410, AT5G58420, AT5G58510, AT5G58520, AT5G58595, AT5G58784, AT5G58787, AT5G58790, AT5G58820, AT5G58830, AT5G58920, AT5G59020, AT5G59050, AT5G59100, AT5G59130, AT5G59140, AT5G59350, AT5G59360, AT5G59410, AT5G59470, AT5G59480, AT5G59490, AT5G59530,
AT5G59650, AT5G59660, AT5G59680, AT5G59732, AT5G59760, AT5G59770, AT5G59830, AT5G59845, AT5G59960, AT5G59990, AT5G60000, AT5G60010, AT5G60022, AT5G60060, AT5G60090, AT5G60310, AT5G60320, AT5G60350, AT5G60370, AT5G60400, AT5G60460, AT5G60553, AT5G60630, AT5G60680, AT5G60710,
AT5G61140, AT5G61170, AT5G61240, AT5G61290, AT5G61300, AT5G61340, AT5G61370, AT5G61412, AT5G61450, AT5G61470, AT5G61510, AT5G61560, AT5G61570, AT5G61590, AT5G61605, AT5G61610, AT5G61660, AT5G61670, AT5G61680, AT5G61720, AT5G61865, AT5G61880, AT5G61940, AT5G61970, AT5G61990,
AT5G62110, AT5G62130, AT5G62340, AT5G62350, AT5G62370, AT5G62420, AT5G62440, AT5G62460, AT5G62560, AT5G62620, AT5G62627, AT5G62660, AT5G62710, AT5G62780, AT5G62865, AT5G62900, AT5G63070, AT5G63080, AT5G63120, AT5G63130, AT5G63180, AT5G63190, AT5G63220, AT5G63230, AT5G63240,
AT5G63250, AT5G63270, AT5G63280, AT5G63350, AT5G63370, AT5G63410, AT5G63930, AT5G63940, AT5G63960, AT5G64030, AT5G64100, AT5G64110, AT5G64250, AT5G64320, AT5G64380, AT5G64420, AT5G64430, AT5G64550, AT5G64552, AT5G64640, AT5G64670, AT5G64690, AT5G64710, AT5G64816, AT5G64820,
AT5G64980, AT5G65100, AT5G65166, AT5G65180, AT5G65205, AT5G65207, AT5G65250, AT5G65260, AT5G65300, AT5G65320, AT5G65340, AT5G65360, AT5G65370, AT5G65440, AT5G65470, AT5G65480, AT5G65590, AT5G65620, AT5G65650, AT5G65660, AT5G65880, AT5G65900, AT5G65910, AT5G65925, AT5G66050,
AT5G66330, AT5G66340, AT5G66430, AT5G66550, AT5G66560, AT5G66567, AT5G66568, AT5G66590, AT5G66650, AT5G66710, AT5G66720, AT5G66740, AT5G66770, AT5G66800, AT5G66816, AT5G66817, AT5G66860, AT5G66910, AT5G66960, AT5G67050, AT5G67130, AT5G67170, AT5G67220, AT5G67290, AT5G67350,
AT5G67385, AT5G67390, AT5G67430, AT5G67540, AT5G67550, AT5G67610, AT5MAT, ATA27, ATAF2, ATATH8, ATB BETA, ATBETAFRUCT4, ATCAD4, AtCDC48C, ATCHX1, ATCSA-1, ATCSLB05, ATCSLC08, ATCTH, ATE2F2, ATERDJ3B, ATG12A, ATG18H, ATG2, ATGA2OX3,
ATGRIP, ATH1, ATH13, ATH9, AtHB23, ATHXK4, ATJ6, ATK1, ATK4, ATL15, ATL4, ATL63, ATL9, ATM, ATM2, ATMDAR2, ATML1, ATMRK1, AtMYB103, ATNTT2, ATO, ATOBGM, ATP5, ATPMEPCRB, ATPMEPCRD,
AtPOT1b, ATRER1A, AtS40-3, ATSK12, ATSPO11-1, ATSPS4F, ATXR2, AUD1, AUF2, AUG1, AUG4, AUG7, AUL1, AUR2, AUX1, AVA-P4, AXR3, AXS1, B ALPHA, BAG2, BAG5, BAG7, BAM1, BAM2, BAM4,
BAM7, BAP1, BAP2, BAS1, BASL, BAT1, BBD1, BBX12, BBX14, BBX15, BBX21, BBX26, BBX27, BBX28, BBX30, BCA4, BCAT7, BCB, BDG1, BEE2, BEH2, BEH4, BEL1, BEN1, BETA-OHASE 1,
BETA-TIP, BFN1, BFT, BG1, BG3, BGAL1, BGAL12, BGAL2, BGAL7, BGAL8, BGLU16, BGLU18, BGLU21, BGLU22, BGLU24, BGLU25, BGLU27, BGLU28, BGLU31, BGLU32, BGLU45, BGLU47, BGLU5, BGLU9, bHLH071,
bHLH115, bHLH38, bHLH39, BHLH92, BI1, BIL4, BIN2, BIN4, BIP3, BIR1, BLH1, BLH11, BLH3, BLH4, BLH5, BLH8, BMY3, BNQ2, BNS, BON1, BON3, BOP2, BOR1, BOR4, BPM3,
BPM4, BRC1, BRCC36A, BRD4, BRG3, BRI1, BRK1, BRL1, BRL2, BRL3, BRS1, BRU6, BRX, BRX-LIKE3, BRXL4, BS1, BSK1, BSK2, BSK4, BSK5, BSL3, BSM, BSMT1, BST1, BSU1,
BTI3, BTR1L, BTS, BUB3.2, BUD2, BZIP27, BZIP34, bZIP4, bZIP44, bZIP48, BZIP60, bZIP7, bZIP75, BZIP9, BZO2H3, C/VIF2, C4H, CAB2, CAD1, CAD5, CAD9, CAF1, CAF1a, CAF1b, CAK4,
CAL, CAM2, CAM3, CAM6, CAM8, Cand1, Cand2, Cand3, Cand7, CARB, CASP1, CAT2, CAT3, CAT6, CAT8, CAX3, CAX4, CAX7, CBF1, CBF2, CBL1, CBL9, CBP20, CBSX5, CBSX6,
CCB4, CCD7, CCL, CCR1, CCR2, CCR3, CDC2, CDC20.2, CDC20.3, CDC48B, CDC6, CDEF1, CDKB1;2, CDKD1;1, CDL1, CDPK1, CDPK19, CDT1, CEF, CENP-C, CEP1, CEP2, CEP3, CER2, CER3,
CER4, CER9, CES, CES101, CESA1, CESA10, CESA2, CESA6, CH1, CHIA, ChiC, ChlAKR, CHR24, CHR38, CHX16, CHX17, CHX2, CHX20, CHX21, CIA2, CIB22, cICDH, CID3, CID8, CID9,
CINV2, CIP1, CIP111, CIP4.1, CIP7, CIPK1, CIPK12, CIPK25, CIPK26, CIPK5, CIPK8, CIPK9, CK1, CKA1, CKB3, ckl10, CKL13, CKL6, CKX3, CKX7, CLA1, CLC-A, CLC-B, CLC2, CLE12,
CLE14, CLE17, CLE18, CLE19, CLE2, CLE21, CLE27, CLE43, CLE44, CLE45, CLE5, CLE7, CLE8, CLL1, CLL2, CLT3, CLV3, CM1, CM3, CML11, CML23, CNBT1, CNGC1, CNGC12, CNGC17,
CNGC18, CNGC3, CNGC4, CNGC6, CNGC7, CNX2, CNX5, CO, COBL10, COBL6, COI1, COL4, COPT2, COPT3, COPT6, COR27, COR314-TM2, COR413-PM2, COR47, COV1, COW1, COX6B, CP1, CP12-2, CP12-3,
CPC, CPD, cpHsc70-2, CPK15, CPK16, CPK21, CPK26, CPK29, CPK4, CPK6, CPK7, CPK9, CPL3, CPNIFS, CPR1, CPR5, CPSF100, CPUORF47, CRA1, CRCK1, CRCK2, CRCK3, CRF2, CRF6, CRF7,
CRK, CRK10, CRK22, CRK25, CRK37, CRK4, CRK40, CRK42, CRK7, CRLK1, CRR2, CRR28, CRR7, CRT3, CRU2, CS26, CSI1, CSLA03, CSLA14, CSLB01, CSLB02, CSLB04, CSLC12, CSLC6, CSLD3,
CSLE1, CSLG1, CSN5A, CSP3, CSY1, CSY5, CTF2B, CTL2, CUC1, CUC2, CUL4, CVL1, CVP2, CW14, CWINV2, cwINV4, CWINV5, cwINV6, CXE16, CXE17, CXIP2, CXXS1, CYC3B, CYCA2;1, CYCA3;4,
CYCB1;3, CYCB2;1, CYCH;1, CYCJ18, CYCP3;2, CYCP4;2, CYCP4;3, CYCT1;1, CYN, CYP59, CYP702A6, CYP705A1, CYP705A12, CYP705A19, CYP705A20, CYP705A21, CYP705A22, CYP705A23, CYP705A33, CYP705A4, CYP705A5, CYP705A9, CYP706A1, CYP706A2, CYP706A3,
CYP706A5, CYP706A7, CYP709B1, CYP710A1, CYP710A3, CYP710A4, CYP711A1, CYP712A2, CYP714A1, CYP716A2, CYP718, CYP71A12, CYP71A15, CYP71A16, CYP71A18, CYP71A19, CYP71A20, CYP71A21, CYP71A24, CYP71A25, CYP71B11, CYP71B16, CYP71B2, CYP71B20, CYP71B26,
CYP71B29, CYP71B30P, CYP71B34, CYP71B37, CYP71B7, CYP724A1, CYP72A9, CYP72C1, CYP735A1, CYP735A2, CYP76C2, CYP76C3, CYP76C4, CYP76C7, CYP76G1, CYP77A9, CYP77B1, CYP78A10, CYP78A6, CYP78A7, CYP79B3, CYP79C1, CYP79C2, CYP81D3, CYP81D6,
CYP81D7, CYP81F4, CYP82C3, CYP82C4, CYP82F1, CYP82G1, CYP84A4, CYP86A1, CYP86A2, CYP86A7, CYP86C1, CYP90D1, CYP94B1, CYP94C1, CYP94D2, CYP96A12, CYP96A13, CYP96A2, CYP96A4, CYP96A8, CYP96A9, CYS2, CYSB, CYSC1, CYSD1,
CYSD2, CZF1, D-CDES, D27, D6PKL1, DA1, DAF1, DAR6, DAYSLEEPER, DAZ3, DCI1, DD18, ddf2, DEAR3, DECOY, DEG11, DEG2, DEG3, DEG4, DEG5, DELTA-TIP, DES-1-LIKE, DES1, DET2, DEX1,
DFL2, DGD2, DGK2, DGK3, DGL, DGL1, DGR2, DHDPS1, DHDPS2, DHNAT2, DIC2, DIC3, DIM1B, DIN2, DIN4, DIR1, DIR5, DIR6, DIS1, DL1C, DL1D, DL1E, DLAH, DME, DML1,
DML2, DML3, DMP1, DMS3, DND1, DOF2.4, DOF4.3, DOF4.7, DPA4, DPE1, DPMS1, DPMS3, DRB5, DRD1, DREB1A, DREB26, DREB2B, DRIP1, DRM2, DRNL, DRT100, DSEL, DTA2, DUF2, DUO1,
DUR3, DVL21, DWA3, DXPS1, DXR, E1 ALPHA, E12A11, E2F3, EBS, EC1.4, ECA2, ECHIA, ECR1, ECT8, ECT9, EDA11, EDA12, EDA24, EDA32, EDA36, EDA39, EDA5, EDD1, EDS5, EER4,
EFS, EGL3, EHD1, EIF3A, EIF3C, EIF4G, eIF6A, eIFiso4G2, EIL2, EIL3, EIN2, ELF4, ELF4-L2, ELI3-1, ELI3-2, ELM1, ELO1, ELP, ELP1, EM1, EMB1030, emb1138, EMB1144, emb1211, EMB140,
emb1441, EMB1467, EMB1687, EMB1895, EMB2001, emb2171, emb2184, EMB2247, EMB2279, EMB2296, emb2394, emb2410, emb2734, emb2735, emb2739, EMB2745, EMB2757, EMB2758, EMB2785, EMB3010, EMB3129, EMB3135, EMB3136, EMB3147, EMB975,
EME1B, EML2, EMS1, ENODL12, ENODL14, ENODL8, ENP, ENT1, ENT6, ENT7, EOL1, EP1, EPF2, EPS1, ER, ERCC1, ERD10, ERD2, ERD3, ERD5, ERD6, ERD7, ERDL6, ERF14, ERF2,
ERF6, ERF71, ERF8, ERL1, ESC, ESE2, ESE3, ETR1, ETR2, ETT, EXGT-A3, EXL4, EXL6, EXO70A1, EXO70C2, EXO70D1, EXO70D2, EXO70E1, EXO70F1, EXO70G1, EXO70H1, EXO70H5, EXP26, EXP3, EXPA11,
EXPA12, EXPA16, EXPA17, EXPA21, EXPA25, EXPA5, EXPA6, EXPA7, EXPA9, EXPB1, EXPB6, F2KP, FAAH, FAB1A, FAB1B, FAC1, FAD6, FAF1, FAH1, FAR1, FAR4, FAR7, FAS2, FBA4, FBA8,
FBH4, FBS1, FBS3, FD, FD3, FDH, FED A, FER4, Fes1B, FEY, Fh5, FHA2, FHY1, FIB2, FIE, FIM5, FIO1, FIP1, FIS1B, FKBP15-1, FKD1, FKF1, FKGP, FLA1, FLA12,
FLA13, FLA15, FLA5, FLA7, FLA9, FLC, FLR1, FLS2, FLS3, FLS5, FMA, FMO GS-OX1, FMO GS-OX2, FMO1, FOLB2, FOLK, FQR1, FRB1, FRI, FRO5, FRS1, FRU, FRUCT5, FSD1, FSD2,
FT, FTRA1, FTSZ2-1, FUC95A, FUS12, FUS3, FUS6, FUT10, FUT12, FUT4, FUT5, FUT6, FUT9, FYPP3, G-TMT, G18E, G18F, G6PD3, G6PD5, GA20OX3, GA2OX6, GA2OX7, GA2OX8, GA3OX1, GAD,
GAE5, GALS1, GALS3, GAMMA-H2AX, GAPB, GAPC2, GASA1, GASA2, GASA4, GASA6, GATA11, GATA12, GATA14, GATA15, GATA16, GATA19, GATA2, GATA23, GATA27, GATB, GATL10, GATL6, GAUT11, GAUT13, GAUT14,
GAUT15, GAUT2, GBF2, GBF6, GBSS1, GCH, GCR1, GDH1, GDH3, GDI2, GDU2, GDU3, GDU4, GEA6, GEM, GER1, GEX2, GGH2, GGP1, GGP3, GGPS3, GGT1, GGT4, GH3.17, GH9B10,
GH9B12, GH9B15, GH9B6, GID1A, GID1B, GIK, GILP, GILT, GIS, GL2, GL22, GLC, GlcNAc1pUT1, GlcNAc1pUT2, GLDP1, GLIP1, GLIP5, GLL22, GLP4, GLP5, GLP8, GLP9, GLR2, GLR2.1, GLR2.2,
GLR2.4, GLR2.6, GLR2.8, GLR3.4, GLT1, GLTP1, GLTP2, GLTP3, GLU2, GLUR2, GLX2-1, GLX2-4, GLYI4, GLYI8, GLYR1, GME, GMII, GNL2, GolS3, GolS4, GolS7, GONST3, GONST4, GOS12, GOX3,
GP ALPHA 1, GPAT1, GPAT3, GPAT4, GPDHp, GR-RBP2, GR1, GRF2, GRF3, GRF8, GRH1, GRI, GRL, GRP20, GRP23, GRP3S, GRX480, GrxC5, GSH1, GSK1, GSL03, GSL04, GSL05, GSL1, GSL8,
GSR 1, GSTF10, GSTF11, GSTF14, GSTF4, GSTF5, GSTF6, GSTF9, GSTU11, GSTU19, GSTU23, GSTU26, GSTU27, GSTU28, GSTU3, GSTU4, GSTU5, GSTZ2, GT18, GT2, GT72B1, GTB1, GTE2, GTE6, GTF2H2,
GTG1, GTR1, GulLO1, GulLO3, GulLO5, GulLO7, GUN1, GUS3, GUT2, H2AXA, HA1, HA4, HAB2, HAC4, HAC5, HAF01, HAI3, HAM1, Haspin, HAT1, HAT14, HAT2, HAT3, HB-12, HB-2,
HB-3, HB-7, HB1, HB17, HB18, HB2, HB21, HB22, HB24, HB25, HB28, HB30, HB32, HB33, HB4, HB6, HCC2, HCF106, HCF152, HCF153, HCF208, HD2C, HDA08, HDA6, HDA7,
HDG1, HDG11, HDG3, HDG4, HDG8, HDK, HDT4, HEC1, HEMA2, HEMD, HEMG2, HEN1, HERK1, HFR1, HGL1, HHP2, HIK, HINT3, HIPP20, HIPP21, HIPP22, HIPP25, HIR1, HIS1-3, HIT3,
HK5, HMA3, HMA4, HMA5, HMG1, HMGB1, HMGB2, HO2, HO4, HOL1, Hop2, HOS3-1, HOT5, HP6, HR4, HRS1, HS1, HSBP, HSF A4A, HSF4, HSFB3, HSFC1, HSL1, HSL2, HSP101,
HSP70T-2, Hsp89.1, HSP91, HT1, HTA11, HTA12, HTA13, HTA2, HTA6, HTB9, HVA22C, HVA22E, HVA22F, HVA22J, HWS, HXK1, HXK2, HYD1, HYH, HYL1, HYR1, IAA1, IAA11, IAA12, IAA14,
IAA15, IAA16, IAA19, IAA2, IAA33, IAA5, IAA6, IAA7, IAA8, IAMT1, IAR3, IBM1, IBR5, IBS1, ICDH, ICE1, ICK3, ICK5, ICR1, IDD11, IDD2, IDH-VI, IDH1, IDL1, IDL2,
IDL3, IDL5, IGMT1, IGMT2, IGPD, ILA, ILR1, ILR3, IMD1, IMD2, IMP4, IMPA-5, IMPA-7, INO, INT1, INT4, INVH, IOS1, IPP1, IPS1, IPT4, IPT5, IPT8, IQD1, IQD12,
IQD13, iqd15, IQD19, iqd2, iqd21, IQD24, IQD28, IQD29, iqd32, Iqd4, IQD5, IRE1-1, IRT1, IRT2, IRX12, IRX14, IRX14-L, IRX3, IRX9, IRX9-L, ISA1, ISU1, ISU2, IWS2, JAL22,
JAL23, JAL31, JAL33, JAL34, JAZ3, JAZ4, JR1, KAI2, KAN, KAN3, KAPP, KAS III, KASI, KAT3, KCO1, KCO2, KCO6, KCR1, KCR2, KCS19, KCS21, KCS8, KEA2, KICP-02, Kin3,
KINESIN-12B, KIPK, KLCR2, KNATM, KOB1, KOM, KRP2, KT1, KT2/3, KUF1, KUP6, La1, LAC1, LAC11, LAC12, LAC2, LAC7, LAC8, LACS1, LACS2, LACS3, LACS9, LAF1, LAG1, LAG13,
LAP2, LARP1c, LARP6a, LAS, LAX3, LBD14, LBD16, LBD19, LBD20, LBD22, LBD24, LBD25, LBD29, LBD32, LBD35, LBD37, LBD38, LBD39, LBD5, LBD9, LBO1, LCD, LCR1, LCR12, LCR13,
LCR15, LCR16, LCR17, LCR2, LCR20, LCR21, LCR22, LCR23, LCR24, LCR26, LCR3, LCR30, LCR31, LCR33, LCR34, LCR38, LCR39, LCR4, LCR40, LCR43, LCR45, LCR47, LCR48, LCR5, LCR59,
LCR6, LCR61, LCR62, LCR66, LCR69, LCR7, LCR73, LCR75, LCR76, LCR8, LCR81, LCR83, LCR84, LDL2, LEA18, LECRKA4.2, LEP, LEW3, LFY, LHCA2, Lhca5, LHCB2.2, LHCB2.3, LHCB3, LHT1,
LHT2, LIL3:2, LINC2, LINC3, LLG3, LNG1, LNG2, LOG1, LOG6, LOG9, LON4, LOS1, LOS4, LOV1, LOX1, LOX4, LOX5, LPAT4, LPP2, LPP3, LPPbeta, LPR1, LpxD1, LpxK, LRL2,
LRP1, LRR XI-23, LSH2, LSH4, LSH5, LSH6, LSH7, LSH9, LSM1A, LSM6A, LSU1, LSU2, LSU3, LSU4, LTO1, LTP2, LTP4, LUL4, LUP1, LUP5, LysoPL2, MAC3B, MAC5C, MAF1, MAKR2,
MAKR4, MAN1, MAN2, MAP1B, MAP1C, MAP3KA, MAP70-1, MAP70-5, MAPKKK14, MAPKKK15, MAPKKK16, MAPKKK19, MAPKKK20, MAPR3, MAX2, MBD1, MBD12, MBD6, MBD8, MBR1, MC6, MC7, MC8, MCA1, MCM10,
MDA1, MDAR4, MDH, MDHAR, MDO1, MDP40, MED32, MEE11, MEE14, MEE23, MEE39, MEE56, MEE59, MEE62, MEE66, MEE9, MEF14, MEF3, MEF7, MEF8, MEK1, MEKK3, MEO, MES1, MES10,
MES17, MES9, MGP1, MGT1, MGT2, MHX, MIF1, MIF3, MIM, MIOX4, MIPS3, MIR156d, MIR156f, MIR156g, MIR157a, MIR157b, MIR157c, MIR158b, MIR162b, MIR163, MIR164c, MIR166d, MIR166g, MIR167a, MIR167c,
MIR167d, MIR168a, MIR168b, MIR169d, MIR169h, MIR170, MIR171c, MIR172c, MIR172e, MIR2111a, MIR2111b, MIR390a, MIR391, MIR393a, MIR395c, MIR396a, MIR397a, MIR397b, MIR399a, MIR400, MIR404, MIR405a, MIR405d, MIR406, MIR407,
MIR775, MIR779, MIR823, MIR826a, MIR845b, MIR849, MIR856, MIR857, MIR863, MIR864, MIR865, MIR869, MIRO2, MIS12, MKK7, MKP1, MKS1, ML1, ML5, MLO1, MLO2, MLO3, MLO6, MLP28, MLP31,
MLP329, MLP34, MLP423, MLP43, MNP, MNS3, MO1, MOB1-like, MORF1, MOS14, MOS6, MOT1, MPC, MPK1, MPK15, MPK16, MPK18, MPK19, MPK20, MPK3, MPK9, MPPalpha, MRH1, MRU1, MS2,
MSH5, MSI3, MSL10, MSL4, MSR1, MSRA5, MSRB3, MSRB6, MSRB7, MSS1, MT2A, MT3, mtACP3, mtLPD1, mtLPD2, MTM1, MTN1, MTP11, MTPB1, MUB1, MUB5, MUR1, MYB0, MYB105, MYB107,
MYB108, MYB109, MYB11, MYB110, MYB111, MYB113, MYB119, MYB122, MYB14, MYB21, MYB22, MYB24, MYB26, MYB28, MYB29, MYB30, MYB34, MYB36, MYB37, MYB39, MYB4, MYB40, MYB42, MYB45, MYB47,
MYB55, MYB57, MYB60, MYB64, MYB65, MYB66, MYB67, MYB69, MYB72, MYB73, MYB76, MYB82, MYB83, MYB84, MYB86, MYB89, MYB90, MYB93, MYB94, MYB95, MYB96, MYBC1, MYC2, MYC3, MYR1,
NAC003, NAC007, NAC011, NAC012, NAC014, NAC016, NAC023, NAC036, NAC042, NAC047, NAC049, NAC058, NAC070, NAC071, NAC074, NAC076, NAC077, NAC080, NAC083, NAC084, NAC088, NAC089, NAC090, NAC095, NAC096,
NAC1, NAC2, NAC3, NAC6, NADK1, NADK2, NADK3, NADP-ME2, NAGS1, NAI1, NAI2, NAM, NAMT1, NAP, NAP12, NAP5, NAPRT2, NAS1, NAS2, NAS3, NAT8, NAXT1, NBR1, NCED2, NCED3,
NCED6, NCED9, NDA1, NDA2, NDB1, NDB3, NDF5, NdhL, NdhO, NdhS, NDP1, NDPK1, NEK1, NEK2, NEK3, NEK6, NET1B, NET1C, NF-YA1, NF-YA3, NF-YA8, NF-YB5, NF-YB8, NF-YC13, NF-YC5,
NF-YC8, NFS1, NFU1, NFU2, NFU3, NGA2, NGA3, NHD1, NHL12, NHL2, NHL8, NHO1, NHX2, NHX3, NHX5, NHX8, NIA1, NiaP, NIK2, NIP4;1, NIP4;2, NIP5;1, NIP6;1, NIT1, NIT3,
NIT4, NLP1, NLP7, nMAT1, NOGC1, NOI, NOL, NOV, NPC1, NPC2, NPC3, NPC6, NPGR1, NPH3, NPH4, NPR1, NPR4, NPU, NQR, NRP2, NRPA2, NRPB11, NRPB4, NRPB8B, NRPB9A,
NRPB9B, NRPD2A, NRPE3B, NRPE5, NRS/ER, NRT1.6, NRT1.9, NRT2.3, NRT2.4, NS1, NSF, NSL1, NSP2, NSP3, NSP4, NST1, NTF2B, NTL, NTL8, NTRA, NTT, NUA, NUB, NUDT11, NUDT16,
NUDT17, NUDT20, NUDT21, NUDT4, NUDT8, NUDX1, NUDX15, NUDX23, NUDX27, NYC1, OBE2, OBP1, OBP2, OBP3, OBP4, OCT2, OCT4, OCT5, OEP37, OEP80, OFP1, OFP12, OFP13, OFP15, OFP18,
OFP5, OLI2, OMT1, OMTF3, OPS, OPT1, OPT4, OPT5, OPT6, OPT9, ORA47, ORP1A, ORP1B, ORP1C, ORP1D, ORP3C, ORP4B, ORP4C, ORS1, ORTHL, OSB3, OTP81, OTP82, OVA6, OZF2,
P1R1, p24delta5, P5CS1, P5CS2, PA200, PAB5, PABN1, PAE2, PAI2, PAL1, PAL2, PAL3, PAN, PAO2, PAO4, PAP1, PAP15, PAP18, PAP19, PAP2, PAP3, PAP8, PAP9, PAPP2C, PAR2,
PARP1, PARVUS, PAT1, PBB1, PBE1, PBP1, pBRP2, PCAP1, PCK2, PCME, PCR1, PCS1, PCS2, PDC3, PDCB1, PDE135, PDE318, PDE327, PDE338, PDF1.5, PDF2, PDF2.5, PDH-E1 BETA, PDIL1-1, PDIL1-2,
PDIL1-6, PDK1, PDLP1, PDLP3, PDLP6, PDLP7, PDLP8, PEL1, PELPK2, PEN1, PEN2, PEN3, PEP, PEP7, PEPR1, PER4, PERK10, PERK4, PERK8, PES2, PEX11B, PEX11D, PEX19-2, PEX4, PEX6,
PFD1, PFD5, PFK1, PFK7, PFN2, PFS2, PGAZAT, PGDH, PGIP1, PGL34, PGL4, PGN, PGPS2, PGR5, PGR7, PGRL1B, PGSIP4, PGSIP5, PHB3, PHB4, PHE1, Phox3, PHS1, PHT1;2, PHT4;2,
PHT4;3, PHYB, PI, PI4K GAMMA 7, PIF3, PIF4, PIL6, PIN8, PIP1;5, PIP1A, PIP1B, PIP1C, PIP2;4, PIP2A, PIP2B, PIP3, PIP5K1, PIP5K9, PIPK10, PIRL4, PIRL5, PIRL6, PIRL7, PIS1, PK1B,
PK3, PKDM7D, PKL, PKS4, PKT4, PLA2-ALPHA, PLAT1, PLC1, PLC5, PLC9, PLDALPHA1, PLDEPSILON, PLDGAMMA1, PLE, PLIM2b, PLIM2c, PLL1, PLP1, PLS, PLT1, PM-ANT, PMD1, PME2, PME3, PME44,
PME5, PME61, PME7, PMEI1, PMR5, PMSR2, PMT1, PMT5, PNG1, PnsL4, POK2, POL, POLA3, POLGAMMA2, POP2, POR, POR C, PP2-A12, PP2-A13, PP2-A4, PP2-A7, PP2-A8, PP2-B12, PP2-B5, PP2A,
PP2A-1, PP2A-4, PPa1, PPa4, PPC4, PPCK2, PPI2, PPR2, PPR40, PPT2, PRA1.A1, PRA1.B2, PRA1.B3, PRA7, PRAF1, PRE1, PRE5, PRF1, PRN, PROPEP1, PROPEP3, PROPEP4, PROPEP6, PRORP1, PRORP2,
PRORP3, PROT2, PRP2, PRP4, PRR1, PRS, PRSL1, PRXR1, PSAE-1, PSAH-1, PSAK, PSB28, PSBO1, PSBQA, PSBR, PSBY, PSF1, PSI-P, PSK1, PSK3, PSK4, PSK5, PSK6, PSKR2, PSRP3/1,
PSRP6, PTAC12, PTAC13, PTAC2, PTAC7, PTB3, PTF1, PTI1-4, PTL, PTM, PTR3, PUB15, PUB18, PUB19, PUB25, PUB26, PUB29, PUB39, PUB4, PUB43, PUB45, PUB9, PUCHI, PUM14, PUM15,
PUP19, PUP4, PUP5, PUR2, PUX2, PUX3, PUX4, PVA12, PXN, PYD1, PYD4, PYK10, PYL1, PYL11, PYL12, QQS, QRT1, QRT3, QS, QSOX2, QUA1, QUL1, QUL2, QWRF2, QWRF4,
QWRF6, RA-5, RAB11c, RAB7A, RAB8, RABA1e, RABA1i, RABA2c, RABA2D, RABA4C, RABA5d, RABA5E, RABA6b, RABC2b, RABG1, RABG3d, RAC10, RAD51B, RAD9, RALF23, RALFL11, RALFL16, RALFL18, RALFL27, RALFL34,
RALFL5, RALFL7, RAN1, RAN4, RAP2.1, RAP2.10, RAP2.2, Rap2.6L, RBE, RBL1, RBL12, RBL4, RBOH F, RBOHA, RBOHB, RBP-DR1, RBP31, RCA, RCAR3, RCD1, RCF3, RCI2A, RD19, RD2, RD20,
RD21A, RD21B, RD28, RDM4, RECQL2, RECQSIM, REF6, REM1, REV, RFC3, RFNR1, RFNR2, RFO1, RGA1, RGE1, RGF1, RGF4, RGF7, RGF9, RGL1, RGL2, RGLG2, RGLG3, RGP1, RGTA2,
RGXT1, RGXT3, RH39, RH8, RHA1, RHA1B, RHA2B, RHA3A, RHB1A, RHD1, RHD4, RHM1, RHS8, RIC1, RIC10, RIC3, RID2, RIN13, RIN4, RING1B, RIP3, RIP5, RK1, RK2, RK3,
RKD1, RKD2, RKD3, RKL1, RKP, RL6, RLK, RLK1, RLK902, RLP11, RLP14, RLP20, RLP28, RLP29, RLP30, RLP34, RLP35, RLP42, RLP44, RLP45, RLP47, RNR2A, RNS1, ROC3, ROC5,
ROD1, ROH1, ROP9, ROPGAP3, ROPGEF12, ROPGEF3, ROPGEF4, ROPGEF5, ROPGEF6, ROT3, ROT4, ROXY1, RPA, RPA1A, RPH1, RPI2, RPL12-A, RPL15, RPL18, RPL23AA, RPL27, RPN13, RPN8A, RPP27, RPS28,
RPT2, RPT2a, RPT6A, RR12, RR13, RR23, RRA3, RRP41, RRP41L, RS2Z32, RS40, RSH2, RSL1, RSL2, RSL4, RSZ22a, RTFL12, RTFL13, RTFL14, RTFL16, RTFL19, RTFL20, RTFL3, RTFL4, RTFL5,
RTFL6, RTFL7, RTNLB3, RTV1, RUG2, RUL1, RUP1, RUP2, RUXF, RVE2, RWA1, RXF12, RXF26, SAC3C, SAC8, SAG20, SAG21, SAG24, SAG29, SAH7, SAHH2, SAL1, SAM-2, SAP130b, SAUR21,
SAUR24, SAUR68, SAY1, SBE2.1, SBH2, SBP1, SBP3, SBT3.12, SBT3.5, SBT4.12, SBT4.13, SBTI1.1, SC3, SCAMP3, SCAR4, SCL5, scpl1, SCPL11, SCPL12, scpl2, scpl22, scpl28, scpl3, scpl36, scpl37,
scpl40, SCPL45, scpl5, scpl50, SCR, SCRL12, SCRL14, SCRL16, SCRL19, SCRL20, SCRL24, SCRL4, SCRL7, SCRL8, SDE3, SDG21, SDG38, SDG4, SDG40, SDH4, SDH8, SDHAF2, SDR1, SDR2, SDR4,
SEC1B, SEC61 BETA, SEH, SEN1, SEP1, SEP3, SERAT1;1, SERAT2;1, SERK5, SESA3, SEX1, SFP1, SGP1, SGP2, SGR5, SGS3, SGT1B, SHH1, SHI, SHM1, SHN3, SHP2, SHV2, SIB2, SIGF,
SINAT2, SIP1, SIP1;2, SIP1A, SIP2;1, SIP4, SK 11, SK11, SK13, SK20, SK3, SK9, SKD1, SKdZeta, SKIP16, SKIP2, SKP2A, SKP2B, sks11, sks12, sks13, sks14, sks15, sks16, sks18,
SKS2, sks5, sks7, SLD5, SLK1, SLK2, SLOMO, SLP2, SLY2, SMC5, SMG7, SMT3, SNC1, SNF7.1, SNF7.2, SNL3, SNOR111, SNRK2-8, SNRK2.10, SNRK2.2, SNRK2.3, SNRK2.5, SNRK2.7, SNX1, SOB3,
SOBER1, SOG1, SOL1, SOS1, SOS3, SOT7, SPA1, SPA4, SPH1, SPIK, SPL1, SPL11, SPL15, SPL3, SPL7, SPO11-2, SPP1, SPPL4, SPR1, SPS1F, SPS2, SPS2F, SPT16, SPX4, SPY,
SQD2, SQE6, SQP2, SRC2, SRF3, SRF6, SRF7, SRP3, SRS3, SRT1, SRT2, SSI2, SSL1, ST4A, ST4C, STI, STIPL1, STK, STM, STOMAGEN, STP2, STP4, STP9, STR16, STR18,
STS, STY17, STY8, SUB, SUC1, SUC2, SUC5, SUC7, SUC9, SUE4, SULTR1;1, SULTR1;3, SULTR3;2, SULTR3;5, SULTR4;1, SUMM2, SUR1, SUS4, SUS6, SUT4, SUVH7, SUVR2, SUVR4, SVB, SVL1,
SVP, SWAP70, SWC2, SWEET11, SWEET12, SWEET13, SWEET14, SWEET17, SWEET2, SWEET7, SWEET8, SWEETIE, SWN, SYN2, SYN3, SYP123, SYP132, SYP52, SYP61, SYP73, SYTA, TAA1, TAAC, TADA, TAF12,
TAG1, TAS1B, TASIR-ARF, TAT7, TBL10, TBL14, TBL15, TBL2, TBL23, TBL25, TBL27, TBL28, TBL3, TBL33, TBL34, TBL35, TBL38, TBL39, TBL41, TBL5, TBL6, TBL9, TBP2, TCH3, TCL1,
TCP10, TCP11, TCP15, TCP16, TCP20, TCP3, TCTP, TCX2, TDP1, TDT, TEL1, TEM1, TET13, TET3, TET4, TET5, TET6, TET8, TET9, TFL1, TGA1, TGA10, TGA3, TGA4, TGA7,
TH1, TH7, THA2, THAS1, THIC, THO1, THO7, THX, THY-1, THY-2, TI2, Tic20-IV, Tic22-IV, TIC55-II, TIFY7, TIFY8, TIM10, TIM44-2, TINY2, TIP2;2, TIP2;3, TIP3;1, TIP4;1, TIR1, TK1b,
TKL, TLL1, TLP10, TLP11, TLP18.3, TLP2, TMT2, TMT3, tny, TO1, TOC1, TOC64-III, TOC75-IV, TOE3, TOM20-2, TOM22-V, TOPP1, TOPP3, TOPP4, TOPP9, TOR1, TPD1, TPK2, TPK4, TPL,
TPPB, TPPC, TPPF, TPPI, TPPJ, TPR1, TPR12, TPR16, TPR2, TPR3, TPR4, TPR9, TPS02, TPS03, TPS04, TPS1, TPS10, TPS11, TPS12, TPS13, TPS14, TPS5, TPS7, TPS8, TPS9,
TPST, TRB1, TRFL6, TRFL9, TRI, TRM11, TRM12, TRM17, TRM18, TRM20, TRM21, TRM23, TRM24, TRM25, TRM26, TRM30, TRM33, TRM82, TRN1, TRO, TRXF1, TS1, TSA1, TSB2, TSC10A,
TSC10B, TSF, TSM1, TT1, TT5, TT8, TTA1, TTG1, TTG2, TTL1, TTL2, TTN5, TTN7, TUA5, TUB1, TUB2, TUB6, TUB9, TXND9, TYRDC, U3B, U6-29, UAP56a, UBC11, UBC17,
UBC23, UBC25, UBC29, UBC31, UBC37, UBC6, UBP13, UBP15, UBP16, UBP19, UBP3, UBP9, UBQ8, UCC2, UCL1, UCNL, UCP2, UEV1D-4, UGD1, UGD3, UGP1, UGT71C1, UGT71C2, UGT71C5, UGT71D1,
UGT72E2, UGT73B2, UGT73B3, UGT73B5, UGT73C1, UGT73C6, UGT74B1, UGT74F2, UGT75B1, UGT76D1, UGT76E12, UGT78D1, UGT78D2, UGT84A1, UGT84A2, UGT84B2, UGT85A2, UGT85A3, UGT85A5, UGT87A2, UGT88A1, UGT89B1, UKL3, UMAMIT14, UMAMIT17,
UMAMIT20, UMAMIT22, UMAMIT26, UMAMIT29, UMAMIT3, UMAMIT30, UMAMIT31, UMAMIT32, UMAMIT33, UMAMIT34, UMAMIT36, UMAMIT38, UMAMIT4, UMAMIT41, UMAMIT42, UMAMIT45, UMAMIT46, UMAMIT47, UNE17, UNE18, UNE9, UPF3, UPL2, UPL4, UPS1,
UPS5, UTR3, UTr7, UVR3, UVR8, UXS3, UXS5, VAB3, VAG2, VAMP721, VAMP725, VAMP726, VAR3, VATG3, VCL1, VCS, VDAC3, VDAC5, VFB2, VHA-A1, VHA-A2, VHA-A3, VHA-E3, VIK, VIM2,
VIM3, VIM4, VIP5, VIT1, VLN1, VLN3, VND1, VND7, VPS24.1, VPS28-1, VPS46.1, VPS60.2, VRN5, VSP1, VSP2, VSR1, VSR6, VTC5, VTE1, VTE5, VTI13, WAG2, WAK2, WAV2, WAVH2,
WCRKC1, WDL1, WES1, WIH3, WIN2, WIP3, WIT2, WLIM1, WLIM2a, WNK1, WNK7, WNK8, WNK9, WOX10, WOX11, WOX14, WOX5, WPP3, WRI1, WRI4, WRKY10, WRKY11, WRKY12, WRKY14, WRKY17,
WRKY18, WRKY21, WRKY22, WRKY23, WRKY27, WRKY29, WRKY3, WRKY30, WRKY36, WRKY4, WRKY40, WRKY45, WRKY46, WRKY49, WRKY51, WRKY53, WRKY56, WRKY57, WRKY61, WRKY64, WRKY65, WRKY69, WRKY72, WRKY74, WSD1,
WSIP2, WUS, XBAT31, XCP2, XCT, XDH2, XERICO, XI-I, XIB, XIC, XID, XPB2, XPL1, XRCC4, XRI1, XSP1, XTH10, XTH11, XTH14, XTH15, XTH16, XTH2, XTH20, XTH21, XTH24,
XTH29, XTH32, XTH7, XTH8, XYL1, Y14, YLS5, YLS9, YSL1, YSL2, YSL3, YSL5, YSL6, YUC10, YUC3, YUC4, YUC5, YUC7, YUC8, YUC9, ZAR1, ZCF37, ZF3, ZFHD1, ZFN2,
ZFP1, ZFP5, ZFP6, ZIFL1, ZIGA4, ZIP1, ZIP11, ZIP12, ZIP2, ZIP3, ZIP5, ZIP8, ZPR3, ZW2, ZW9
